bilateral renal aplasia
Danio rerio, Alliance of Genome Resources disease annotations

A renal agenesis that is characterized by the absence of both kidneys at birth.

Identifier: DOID:0080200
Parent terms: is a renal agenesis
Evidence codes: IEA electronic annotation

Associated genes (1):
- npnta (nephronectin a): implicated via orthology, IEA based on Npnt (Mmu)
